Gene list: mitochondrial small ribosomal subunit (GO:0005763)
Species: Danio rerio
Database: FishEnrichr library GO Cellular Component 2018
Set type: genes annotated to a Gene Ontology cellular component

Genes (18):
mrps28, mrps16, mrps18a, dap3, mrps2, mrps7, mrps11, mrps14, mrps9, mrps17, mrps18c, mrps35, mrps5, mrps24, mrps22, mrps10, mrps15, mrps6
